Set: phosphotransferase activity, phosphate group as acceptor (GO:0016776)
Species: Caenorhabditis elegans
Database: WormEnrichr library GO Molecular Function 2018
Set type: genes annotated to a Gene Ontology molecular function

Genes (11):
- dlg-1 (Disks large homolog 1)
- dtmk-1 (Thymidylate kinase)
- E02H1.6 (Adenylate kinase isoenzyme 6 homolog)
- F32D8.13 (Phosphomevalonate kinase)
- F46F11.1 (Inositol hexakisphosphate and diphosphoinositol-pentakisphosphate kinase)
- guk-1 (guanylate kinase)
- ndk-1 (Nucleoside diphosphate kinase)
- rad-50 (DNA repair protein rad-50;Zinc-hook domain-containing protein)
- sucl-1 (Succinate--CoA ligase)
- sucl-2 (Succinate--CoA ligase)
- Y48G8AL.15 (nucleoside-diphosphate kinase)
